Organism: Homo sapiens
Source: Enrichr library DisGeNET
Set type: genes associated with a disease
Resource: https://www.disgenet.org

Genes (116):
AQP3, KRT20, TMPRSS2, NKX2-1, NCAM1, TP53, MTHFR, MAP2, THRB, EML4, SMARCA2, KIT, SLC22A3, CPB2, PIK3CB, FGFR1, ASCL1, RPL17, FHIT, IGF2BP3, MIR148B, RASSF1, RAF1, CCK, CD24,
ERBB2, AKT3, CD44, SGCG, RNASE3, ERBB3, GRP, BCL2, POU5F1, CXCR2, ERG, MLH1, NPPA, PIGR, SOX2, SMARCA4, SDCBP, FOXA1, PYCARD, CCND1, IGF1R, UGT1A1, PPARG, MTOR, SNCA,
TTF1, CDKN2A, CYP2A6, ALK, PTEN, TAOK2, FOXA2, CBR1, SPATA2, AKT2, PDCD1, BIRC5, TGFB1, SMAD4, CDKN1B, TYMS, TGFBR2, CYP2D6, SEZ6L2, KRT19, FBXW7, AURKA, NR0B2, CXCL8, CYP2E1,
LGALS3, POMC, CYP1A1, CALCA, SCLC1, CTSL, CHEK1, RB1, MUC8, TERT, AR, PIK3CG, PIK3CD, EGFR, GSTP1, ACTB, MYCL, MSH6, FSHR, CD274, IGFBP2, SMARCB1, SMARCA1, AXL, POTEF,
MYB, NRG1, GSTM1, PDGFRA, PIK3CA, MRC1, LIAT1, DNMT3B, FEZ1, RAD50, CREBBP, KLK3, CHGA, PAX5, CTAG1A, CDX2

Gene list: Carcinoma, Small Cell
